Gene set: GOBP_SINGLE_STRANDED_VIRAL_RNA_REPLICATION_VIA_DOUBLE_STRANDED_DNA_INTERMEDIATE
Species: Mus musculus
Database: MSigDB 2026.2.Mm, GO biological process
Description: single stranded viral RNA replication via double stranded DNA intermediate
Exact source: GO:0039692

Members (10):
- Aicda (activation-induced cytidine deaminase)
- Apobec3 (apolipoprotein B mRNA editing enzyme, catalytic polypeptide 3)
- Hmga2 (high mobility group AT-hook 2)
- Inpp5k (inositol polyphosphate 5-phosphatase K)
- Setdb1 (SET domain, bifurcated 1)
- Smarcb1 (SWI/SNF related BAF chromatin remodeling complex subunit B1)
- Top2a (topoisomerase (DNA) II alpha)
- Top2b (topoisomerase (DNA) II beta)
- Trim28 (tripartite motif-containing 28)
- Zfp809 (zinc finger protein 809)
